PLA2G10 (Homo sapiens): relations recorded in MSigDB transcription factor motif sets

PLA2G10 has its expression controlled by FOXA1; ITGAL.